Organism: Danio rerio
Source: Alliance of Genome Resources disease annotations
Evidence codes: IEA electronic annotation

Associated genes (2):
- dicer1 (dicer 1, ribonuclease III): implicated via orthology, IEA based on DICER1 (Hsa)
- slc67a1 (solute carrier family 67 member 1): implicated via orthology, IEA based on SLC67A1 (Hsa)

Disease: embryonal rhabdomyosarcoma
A rhabdomyosarcoma wherein the mesenchymally-derived malignant cells resemble the primitive developing skeletal muscle of the embryo; it occurs most often in the head and neck area or in the genital or urinary organs.
Identifier: DOID:3246
Parent terms: is a rhabdomyosarcoma; is a embryonal carcinoma
